# head and neck cancer

Organism: Rattus norvegicus
Source: Alliance of Genome Resources disease annotations
Evidence codes: IEA electronic annotation

An organ system cancer that arises in the head or neck region. This region includes the nasal cavity, sinuses, lips, mouth, salivary glands, throat, or larynx.

Associated genes (7):
- Cyp1a1 (cytochrome P450, family 1, subfamily a, polypeptide 1): implicated via orthology, IEA based on CYP1A1 (Hsa)
- Gstm2 (glutathione S-transferase mu 2): implicated via orthology, IEA based on GSTM1 (Hsa)
- Gstt1 (glutathione S-transferase theta 1): implicated via orthology, IEA based on GSTT1 (Hsa)
- Ccng2 (cyclin G2): marker via orthology, IEA based on CCNG2 (Hsa)
- Gstm1 (glutathione S-transferase mu 1): implicated via orthology, IEA based on GSTM1 (Hsa)
- Kdm4c (lysine demethylase 4C): implicated via orthology, IEA based on KDM4C (Hsa)
- Ccng1 (cyclin G1): marker via orthology, IEA based on CCNG1 (Hsa)

Further genes annotated to more specific terms (72):
Acod1, Ada, Adipoq, Bcl2, Birc2, Brinp3, Cav2, Ccnd1, Cdc73, Cdkn1a, Cdkn2a, Cdkn2b, Cttn, Cyp2c24, Cyp2c55, Cyp2c6, Cyp2c66, Cyp2d2, Cyp2d3, Cyp2d4, Cyp2d5, Ddr2, Dnmt3b, Erbb2, Erbb3,
Erbb4, Fancb, Fancc, Fancf, Fancg, Fanci, Fancl, Fancm, Fgfr4, Fos, Fosb, Fosl1, Fosl2, Fubp1, Gja1, Hgf, Ifng, Il10, Il1rl1, Il2, Il33, Ing1, Jak3, Jun, Junb,
Jund, Map2k4, Met, Mir155, Mir494, Mmp9, Mtus1, Nuf2, Ogg1, Ptpn13, Serpine1, Slc1a5, Slc3a2, Slc7a11, Slc7a5, Sox2, Spink5, Stat3, Tnfrsf10b, Tp53, Wrap53, Xpc

Identifier: DOID:11934
Synonyms: cancer of head and neck; head/neck neoplasm; head and neck malignant neoplasia; head and neck neoplasm; head and neck tumours; tumor of head and neck
Parent terms: is a organ system cancer; is a Head and Neck Neoplasms
Child terms with annotated genes: head and neck carcinoma (72)
